# polycystic liver disease 1

Organism: Caenorhabditis elegans
Source: Alliance of Genome Resources disease annotations
Evidence codes: IEA electronic annotation

A polycystic disease characterized by the presence of multiple liver cysts of biliary epithelial origin that has material basis in heterozygous mutation in the PRKCSH gene on chromosome 19p13.

Associated genes (2):
- hda-6 (Histone deacetylase 6;UBP-type domain-containing protein;histone deacetylase): marker via orthology, IEA based on HDAC6 (Hsa), Hdac6 (Rno) | implicated via orthology, IEA based on Hdac6 (Rno)
- ZK1307.8 (Glucosidase 2 subunit beta): implicated via orthology, IEA based on PRKCSH (Hsa)

Identifier: DOID:0060980
Synonyms: Isolated autosomal dominant polycystic liver disease; Isolated polycystic liver disease; PCLD1; polycystic liver disease 1 with or without kidney cysts; PRKCSH-RELATED CONDITION
Parent terms: is a polycystic liver disease
